Compounds and their targets, Probes & Drugs
Organism: Homo sapiens
Each line gives the genes, then the name.

CHRNA4 (biochemical pActivity 6.13) -> PD092176
CHRNA4 (biochemical pActivity 6.16) -> PD092178
CHRNA4 (biochemical pActivity 6.22); CHRNB2 (biochemical pActivity 6.22) -> PD093090
CHRNA4 (biochemical pActivity 6.23) -> PD092174
CHRNA4 (biochemical pActivity 6.23); CHRNB2 (biochemical pActivity 6.23) -> PD093070
CHRNA4 (biochemical pActivity 6.26); CHRNB2 (biochemical pActivity 6.26) -> PD093136
CHRNA4 (biochemical pActivity 6.29); CHRNB2 (biochemical pActivity 6.29) -> PD187117
CHRNA4 (biochemical pActivity 6.31); CHRNB2 (biochemical pActivity 6.31) -> PD093134
CHRNA4 (biochemical pActivity 6.35); CHRNB2 (biochemical pActivity 6.35) -> PD218303
CHRNA4 (biochemical pActivity 6.41); CHRNB2 (biochemical pActivity 6.41) -> PD092641
CHRNA4 (biochemical pActivity 6.46); CHRNB2 (biochemical pActivity 6.46) -> PD093098
CHRNA4 (biochemical pActivity 6.49); CHRNB2 (biochemical pActivity 6.49); CHRNA7 (biochemical pActivity 5.73; cellular pActivity 4.36) -> DESFORMYLFLUSTRABROMINE HYDROCHLORIDE
CHRNA4 (biochemical pActivity 6.52); CHRNB2 (biochemical pActivity 6.52) -> PD092637
CHRNA4 (biochemical pActivity 6.55); CHRNB2 (biochemical pActivity 6.55) -> PD093106
CHRNA4 (biochemical pActivity 6.56); CHRNA7 (biochemical pActivity 6.22); CHRNA5 (biochemical pActivity 5.89) -> DMXB-ANABASEINE
CHRNA4 (biochemical pActivity 6.56); CHRNB2 (biochemical pActivity 6.56) -> hydrochloride
CHRNA4 (biochemical pActivity 6.56); CHRNB2 (biochemical pActivity 6.56) -> PD093142
CHRNA4 (biochemical pActivity 6.58); CHRNB2 (biochemical pActivity 6.58) -> PD092635
CHRNA4 (biochemical pActivity 6.59); CHRNB2 (biochemical pActivity 6.59) -> PD092704
CHRNA4 (biochemical pActivity 6.6); CHRNB2 (biochemical pActivity 6.6) -> PD093092
CHRNA4 (biochemical pActivity 6.6); CHRNB2 (biochemical pActivity 6.6); CHRNA7 (biochemical pActivity 5.72) -> PD092601
CHRNA4 (biochemical pActivity 6.62); CHRNB2 (biochemical pActivity 6.62) -> PD090001
CHRNA4 (biochemical pActivity 6.74); CHRNB2 (biochemical pActivity 6.74) -> PD093132
CHRNA4 (biochemical pActivity 6.8); CHRNB2 (biochemical pActivity 6.8) -> PD093112
CHRNA4 (biochemical pActivity 6.84); CHRNB2 (biochemical pActivity 6.84) -> PD093140
CHRNA4 (biochemical pActivity 6.84; cellular pActivity 5.77); CHRNB2 (biochemical pActivity 6.84; cellular pActivity 5.77) -> PD120923
CHRNA4 (biochemical pActivity 6.88); CHRNB2 (biochemical pActivity 6.88) -> rac-6-(1-methylpyrrolidin-2-yl)quinoline
CHRNA4 (biochemical pActivity 6.89); CHRNB2 (biochemical pActivity 6.89) -> PD092712
CHRNA4 (biochemical pActivity 6.92); CHRNA2 (biochemical pActivity 5.06) -> Suberyldicholine
CHRNA4 (biochemical pActivity 6.92); CHRNB2 (biochemical pActivity 6.92) -> PD093076
CHRNA4 (biochemical pActivity 6.95); CHRNB2 (biochemical pActivity 6.95) -> N-Methylcytisine
CHRNA4 (biochemical pActivity 6.95); CHRNB2 (biochemical pActivity 6.95) -> PD187503
CHRNA4 (biochemical pActivity 6.96) -> PD092609
CHRNA4 (biochemical pActivity 6.96); CHRNB2 (biochemical pActivity 6.96) -> PD092645
CHRNA4 (biochemical pActivity 7.01); CHRNB2 (biochemical pActivity 7.01) -> hydrochloride
CHRNA4 (biochemical pActivity 7.02); CHRNB2 (biochemical pActivity 7.02) -> hydrochloride
CHRNA4 (biochemical pActivity 7.02); CHRNB2 (biochemical pActivity 7.02); CHRNA7 (biochemical pActivity 8.08) -> PD090472
CHRNA4 (biochemical pActivity 7.05); CHRNB2 (biochemical pActivity 7.05) -> PD218317
CHRNA4 (biochemical pActivity 7.05); CHRNB2 (biochemical pActivity 7.05) -> N-3-Pyridyl-N'-methylpiperazine
CHRNA4 (biochemical pActivity 7.13); CHRNB2 (biochemical pActivity 7.13) -> PD089999
